fatty acid β-oxidation
Homo sapiens, HumanCyc, ConsensusPathDB

Genes (19):
ACAA1, ACAA2, ACADL, ACSBG1, ACSBG2, ACSL1, ACSL3, ACSL4, ACSL5, ACSL6, ECHS1, ECI1, ECI2, EHHADH, HADH, HADHB, HSD17B10, SCP2, SLC27A2
